# positive regulation of organelle assembly

Organism: Saccharomyces cerevisiae S288C
Source: Gene Ontology annotations
Aspect: biological process
Evidence codes: IMP mutant phenotype

Any process that activates or increases the frequency, rate or extent of organelle assembly.

Genes annotated directly (1):
- HEM1 (5-aminolevulinate synthase): involved in, IMP PMID:32075909

Further genes annotated to more specific terms (13):
- PPH22 (phosphoprotein phosphatase 2A catalytic subunit PPH22)
- CDC14 (phosphoprotein phosphatase CDC14)
- PPH21 (phosphoprotein phosphatase 2A catalytic subunit PPH21)
- CAF20 (Caf20p)
- PIK1 (1-phosphatidylinositol 4-kinase)
- ATG11 (autophagy protein ATG11)
- YVH1 (tyrosine protein phosphatase YVH1)
- PKC1 (protein kinase C)
- CDC55 (protein phosphatase 2A regulatory subunit CDC55)
- ATG17 (protein kinase regulatory subunit ATG17)
- PKH2 (serine/threonine protein kinase PKH2)
- RTS1 (protein phosphatase 2A regulatory subunit RTS1)
- PKH1 (serine/threonine protein kinase PKH1)

Identifier: GO:1902117
Synonyms: up regulation of organelle assembly; up-regulation of organelle assembly; upregulation of organelle assembly
Parent terms: is a positive regulation of organelle organization; is a positive regulation of cellular component biogenesis; is a regulation of organelle assembly
Regulates: positively regulates organelle assembly
Child terms with annotated genes: positive regulation of cytoplasmic mRNA processing body assembly (4); positive regulation of autophagosome assembly (9)
